# isolated hyperchlorhidrosis

Organism: Danio rerio
Source: Alliance of Genome Resources disease annotations
Evidence codes: IEA electronic annotation

A skin disease characterized by excessive loss of salt in sweat resulting in low levels of salt in the blood in the absence of other symptoms that has material basis in homozygous or compound heterozygous mutation in the CA12 gene on chromosome 15q22.2.

Associated genes (1):
- ca12 (carbonic anhydrase 12): implicated via orthology, IEA based on CA12 (Hsa)

Identifier: DOID:0111371
Synonyms: CA12-RELATED CONDITION; carbonic anhydrase XII deficiency; HYCHL
Parent terms: is a autosomal recessive disease; is a inherited metabolic disorder; is a Hyperhidrosis
